Organism: Mus musculus
Source: RegNetwork

Targets (19):
Cdkn2b, Dab2, Egr2, Gtf2i, Hdac1, Hoxb1, Max, Myc, Nfkb1, Plagl2, Stat1, Stat2, Stat3, Stat4, Stat5a, Stat5b, Stat6, Trim32, Trp53

Regulator: Pias2 (protein inhibitor of activated STAT 2)
